interleukin-12 beta subunit binding
Sus scrofa, Gene Ontology annotations

Binding to the beta subunit of interleukin-12.

Identifier: GO:0042163
Synonyms: CLMFp40 binding; IL-12B binding; IL-12p40 binding; NKSFp40 binding
Parent terms: is a interleukin-12 binding
Aspect: molecular function
Evidence codes: IEA electronic annotation

Genes annotated directly (1):
- IL12A (interleukin 12A): enables, IEA
